GO term: regulation of lipid metabolic process
Species: Dictyostelium discoideum
Database: Gene Ontology annotations
Description: Any process that modulates the frequency, rate or extent of the chemical reactions and pathways involving lipids.
Identifier: GO:0019216
Synonyms: regulation of lipid metabolism
Parent terms: is a regulation of primary metabolic process
Regulates: regulates lipid metabolic process
Child terms with annotated genes: regulation of fatty acid metabolic process (2); negative regulation of lipid metabolic process (1); regulation of lipid biosynthetic process (1); regulation of lipid catabolic process (1); regulation of phospholipid metabolic process (2)
Aspect: biological process
Evidence codes: IBA biological aspect of ancestor

Genes annotated directly (1):
- DDB_G0294597 (beta-lactamase family protein): involved in, IBA

Further genes annotated to more specific terms (4):
DDB_G0269686 DDB_G0279049 dnajc19 ino1
